# Visual Impairment

Organism: Homo sapiens
Source: Harmonizome dataset DisGeNET Gene-Phenotype Associations
Set type: phenotype
Association: gene-phenotype associations curated from genetic association studies
Measurement: genetic association by data aggregation from genome-wide association and other genetic association studies

Visual impairment (or vision impairment) is vision loss (of a person) to such a degree as to qualify as an additional support need through a significant limitation of visual capability resulting from either disease, trauma, or congenital or degenerative conditions that cannot be corrected by conventional means, such as refractive correction, medication, or surgery. (Human Phenotype Ontology, HP_0000505)

Genes (416):
ALG2 B3GALNT2 ALMS1 FOXE3 B3GLCT CDHR1 PCDH15 SNRNP200 PEX12 SPG11 CNTNAP1 PROM1 PHOX2A TSEN2 AP3B1 NHS FANCI CRB1 SMARCB1 MC1R GMPPB SDHAF1 ERCC2 DRAM2 IGH
ST3GAL5 PEX3 HLA-A MT-ND4 NOTCH3 CSPP1 TUBGCP4 TREX1 PDXK AIRE PRDX1 CDH23 CLCN7 RFT1 MITF VPS13B OCRL TTLL5 RFWD3 WDR11 FH GATA2 OCA2 GABRD BAP1
GUCY2D PIEZO2 ENPP1 CYP1B1 NCAPG2 FDXR PTPN22 TUBGCP6 HBB RERE BCOR ATXN7 ARNT2 ABCC6 ANKRD11 GUCA1B FANCG PEX19 FANCA NAA10 CTLA4 COL7A1 OSGEP SALL4 MT-CYB
SUCLA2 PLOD1 FEZF1 KISS1R ELN C1QTNF5 SAR1B TCIRG1 NHLRC1 DDX3X EARS2 CCDC141 SLX4 CLP1 GPR143 CNNM4 POLR1D FKRP RPE65 CLN6 FLRT3 SOST KIF11 HLA-DPB1 MKS1
LAMC3 USP45 LCA5 ADAM9 SMG9 PRPH2 SLC4A11 TWIST2 TNFSF11 FANCE AIMP1 SURF1 SKI BTD RPGRIP1 NF2 NUS1 PHF6 DCC WHRN MT-ND5 FGFR3 SDHA ADNP MFF
SF3B1 TUBB3 NMNAT1 PLA2G6 IBA57 GTPBP2 RGS9 SPATA7 BRIP1 LYST MAB21L1 IKBKG PROKR2 COL2A1 TRRAP CFAP418 FBN1 POLA1 HADHA ELMO2 RIMS1 SPRY4 TCOF1 GLRX5 TFG
TYR ERCC5 PEX2 OPN1MW SCO2 MYOC SYNJ1 TTR BRCA2 GDF6 FANCL AIPL1 MYO7A SRY POLR1C LRP5 PRDM16 RPGRIP1L SLC19A2 SMCHD1 TP53 PITPNM3 UNC119 AIFM1 HLA-B
OSTM1 VCAN ERCC6 MECR TUBB4A TRIM44 USH1C SLC45A2 CA2 NRL PCYT1A SEMA4A TBC1D24 ZNF469 PEX10 ITPR1 CEP78 CEP290 PRTN3 EPM2A ADAMTS10 SAG CKAP2L ABCA4 NDUFB8
ARID1A CHD7 LTBP2 FANCM NDUFB11 SRD5A3 GRN MTTP WT1 INPP5E CC2D2A IKZF1 COQ2 ABCA1 COX7B CABP4 TTPA TEK GPAA1 LEMD3 FLVCR1 AAAS IFT140 MT-ND4L HSD17B4
LMNB1 CFAP410 BRCA1 ANOS1 PDZD7 IMPDH1 CTSD XRCC2 MT-CO3 ADGRV1 PROK2 AHI1 XYLT2 TSEN34 MCOLN1 BCL10 TAT VHL RPGR ARID1B AP3D1 SMARCA4 AMACR PLXND1 GDF3
CRX RFC2 TP53RK TSEN54 FOXP1 BLOC1S3 CYSLTR2 USH1G MT-ND1 CIB2 IGBP1 FGFR1 PEX11B COL4A1 MTRFR CLRN1 TACR3 LAMP2 PEX6 LIMK1 TMEM67 HK1 RAX2 FOXC1 PCARE
USH2A HESX1 CAMK2B EXOSC8 SLC52A2 GSN BIRC3 OPN1LW ANTXR1 PEPD PCDH12 YAP1 OPA1 ZFYVE26 PEX14 FANCD2 RAB28 PEX13 COL18A1 IL17RD RGS9BP PRNP TBL2 POC1B HLA-DQB1
HLA-DPA1 ANKH LCAT GTF2I NOD2 BAZ1B RAB11B KIAA0586 PDE6C POMGNT1 MT-ND2 ISCA2 HS6ST1 PLEKHM1 ERCC1 LARGE1 FSCN2 PEX16 GNAT2 MALT1 PEX1 SFXN4 NDUFAF3 MT-ND6 COL17A1
ARX CNGA3 FANCB EFEMP1 ZNHIT3 PRDM5 FGF8 SEMA3A CNGB3 LSS GTF2IRD1 NDUFS2 ASPA MT-ATP6 CASK RAD51C ATF6 PAX6 KIF1A PLK4 SDHD MICOS13 COQ7 HARS1 FAS
CARS2 PAX2 TGFBI GJA1 SOX10 ARSG NSMF OPA3 GNA11 PRPS1 HCCS NTRK2 HSPG2 CACNA1F SNX10 RAD51 SOX3 SLC52A3 PPP2CA PEX26 MFSD8 SOX2 USP8 GNAQ OTX2
MBD5 PEX5 REV3L TMEM216 BDNF POMT2 BEST1 GMPPA ERCC4 HPS3 FKTN PALB2 KCNAB2 SLC39A4 TSFM CLIP2 FANCC UBE2T FGF17 FGFR2 POLG LRPAP1 TRAPPC11 PIGT HSD17B10
FANCF SUMF1 SYT1 CEP41 TK2 GUCA1A MAD2L2 MMACHC TIMM8A CACNA2D4 DUSP6 SETBP1 POMT1 CEP120 WDR45B ABCD1

Link: https://www.disgenet.org/browser/0/1/0/C3665347
